Organism: Homo sapiens
Source: DisGeNET, all sources
Class: Pathologic Function

Score 0.1 to 0.3 (13):
GLRA1, GM2A, HEXA, LAMA2, MID1, ATXN8OS, MATR3, GPHN, SPECC1L, ADNP, LRP12, SYCE1, ATXN8

Disease: Pulmonary aspiration
UMLS: C0700198
